Compound: VER-3323
Species: Homo sapiens
Database: DSigDB
Evidence: PubChem bioassay activity

Targets (6):
- HTR2C (5-hydroxytryptamine receptor 2C)
- HTR2A (5-hydroxytryptamine receptor 2A)
- CYP1A2 (cytochrome P450 family 1 subfamily A member 2)
- CYP2D6 (cytochrome P450 family 2 subfamily D member 6 (gene/pseudogene)): Potency 3.1623 uM
- ATXN2 (ataxin 2): Potency 15.8489 uM
- HTR2B (5-hydroxytryptamine receptor 2B)
